Gene set: CD8+ Central Memory T 3 CL0000909
Species: Homo sapiens
Database: Enrichr library Azimuth Cell Types 2021
Set type: marker genes of a cell type
Resource: https://azimuth.hubmapconsortium.org/

Genes (10):
CD8B, LINC02446, CCL5, IL7R, KLRD1, HOPX, CD8A, SCML4, KLRB1, TRAC
